Transcription factor: MSGN1 (mesogenin 1)
Species: Homo sapiens
Database: ChEA3 tissue library, cervix
Content: genes co-expressed with the factor in samples of this tissue

Co-expressed genes (300):
RPL23AP4, CTD-2062O1.1, RP11-158C21.3, TMF1P1, RP13-362E11.3, LRRC34P2, OR4D2, RNF19BPX, AC003958.6, AF146191.8, AQP7P5, CYCSP33, IGLVVI-25-1, MTND4LP20, RNF19BPY, RP11-344N17.6, RP4-630C24.1, RP11-696N14.3, RP3-431P23.2, OR13C4, RP11-357J22.1, RP11-745I13.1, KRTAP12-4, PYY3, RP1-202I21.3,
IGLV10-67, AARS1P1, ABC12-47043100G14.2, ABC9-43961700F1.1, ABCB10P1, ABHD17AP8, AC002127.2, AC004386.3, AC004866.1, AC005042.1, AC005176.3, AC005357.1, AC005626.3, AC006070.12, AC006133.3, AC006133.7, AC006328.1, AC006335.10, AC006335.6, AC006366.3, AC006390.4, AC006445.1, AC006499.9, AC006987.5, AC006989.2,
AC007115.3, AC007274.2, AC007274.5, AC007322.1, AC007322.3, AC007322.5, AC007322.7, AC007742.3, AC007967.3, AC007967.4, AC008173.1, AC008622.1, AC008641.1, AC008746.10, AC008984.5, AC009121.1, AC009161.1, AC009237.13, LINC03052, AC009237.4, AC009237.5, AC009237.6, AC009491.1, AC009491.2, AC009494.3,
AC009892.2, AC009892.5, AC009892.9, AC009947.2, AC009965.1, AC010086.5, AC010141.1, AC010141.4, AC010141.6, AC010141.8, AC010153.3, AC010518.2, AC010518.3, AC010655.1, AC010731.6, AC011233.2, AC011380.1, AC011998.2, AC012005.2, AC012075.1, AC012363.1, AC013269.5, AC013442.1, AC016694.2, AC016734.1,
AC016907.2, AC016991.1, AC017019.1, AC018880.2, AC018892.8, AC018902.1, AC019185.3, AC022210.1, AC023128.2, AC023274.4, AC023274.6, AC024361.1, AC026449.1, AC037482.2, AC053503.2, AC055866.1, AC062016.1, AC063956.1, AC063956.2, AC068135.1, AC068287.1, AC069499.1, AC073130.2, AC078899.4, AC079767.3,
AC083939.1, AC084121.14, AC087499.8, AC087651.1, AC087651.2, AC091069.1, AC091304.1, AC092421.1, AC092601.1, AC092628.3, AC097463.2, AC098784.1, AC103563.2, AC103563.6, AC104389.1, AC104389.2, AC104581.1, AC105009.1, AC106883.1, AC114755.2, AC126407.1, AC127391.3, AC133104.2, AC136896.2, AC151960.1,
ACTR3BP1, ACTR3BP6, AE000659.41, AE000660.21, AF196972.10, AF228730.13, AF254982.2, AGGF1P5, AGGF1P6, AGKP1, AL049872.1, AL135842.1, AL138751.1, AL158839.1, AL162426.1, AL356135.1, AL645922.1, ALDH7A1P3, ALDH7A1P4, AMELY, AP000244.11, AP000350.8, AP000435.3, AP000457.2, AP000567.27,
AP001506.1, AP001888.1, APOBEC3AP1, ARAFP1, ARAFP3, ARL2BPP8, ARSDP1, ARSFP1, ATG4AP1, ATP5F1AP8, ATP5F1EP1, ATP5MGP5, ATP6V0E1P4, AZU1P1, BNIP3P18, BNIP3P2, BNIP3P23, BNIP3P31, BNIP3P34, BPY2, BPY2B, BPY2C, BPY2DP, BRK1P2, LINC02914,
C1QL1P1, CDRT15P5, C2orf69P3, C2orf69P4, CDRT15P2, CDX4, CDY1, CDY10P, CDY11P, CDY12P, CDY13P, CDY14P, CDY15P, CDY17P, CDY18P, CDY19P, CDY1B, CDY20P, CDY22P, CDY23P, CDY2A, CDY2B, CDY3P, CDY4P, CDY5P,
CDY6P, CDY8P, CDY9P, CEACAMP3, CFTRP1, CFTRP2, CFTRP3, CH17-184J24.2, CH17-184J24.3, CH17-184J24.4, CH17-212P11.6, CH17-220P3.1, CH17-220P3.2, CH17-220P3.3, CH17-223I5.1, CH17-223I5.10, CH17-223I5.7, CH17-60O17.1, CH17-60O17.6, CHEK2P4, CLUHP1, CLUHP2, CNN2P11, COX5BP8, COX6CP8,
CR753845.1, CRB3P1, CRYGA, CRYGFP, CSN1S2AP, CSN2, CST12P, CST2P1, CST9LP1, CT476828.1, CT476828.10, CT476828.12, CT476828.13, CT476828.14, CT476828.15, CT476828.16, CT476828.17, CT476828.18, CT476828.19, CT476828.2, CT476828.23, CT476828.24, CT476828.25, CT476828.3, CT476828.4,
CT476828.6, CT476828.7, CT476828.8, CT476828.9, CT47A10, CT47A2, CT47A3, CT47A4, CT47A5, CT47A6, CT47A8, CT47A9, CTA-125H2.3, CTA-21C21.1, CTA-415G2.2, CTB-31C7.3, CTB-83J4.3, CTBP2P1, CTC-258N23.3, CTC-281M20.3, CTC-360J11.7, CTC-457E21.4, CTC-457E21.7, CTC-459F4.8, CTC-575C13.3
